GO term: response to cytokine
Species: Arabidopsis thaliana
Database: Gene Ontology annotations
Description: Any process that results in a change in state or activity of a cell or an organism (in terms of movement, secretion, enzyme production, gene expression, etc.) as a result of a cytokine stimulus.
Identifier: GO:0034097
Synonyms: response to cytokine stimulus
Parent terms: is a response to peptide
Child terms with annotated genes: cellular response to cytokine stimulus (1)
Aspect: biological process
Evidence codes: IEP expression pattern

Genes annotated directly (1):
- AT1G53885 (linoleate 9S-lipoxygenase-4 protein, putative (DUF581)): involved in, IEP PMID:16832061

Further genes annotated to more specific terms (1):
- KNAT3 (homeobox protein knotted-1-like 3)
